ZCCHC8
Homo sapiens, Enrichr library BioPlex 2017

Set type: proteins that physically interact with the named protein or belong to its complex
Resource: http://bioplex.hms.harvard.edu/

Genes (13):
- C1D (C1D nuclear receptor corepressor)
- PPP2R2C (protein phosphatase 2 regulatory subunit Bgamma)
- EXOSC7 (exosome component 7)
- RBM11 (RNA binding motif protein 11)
- RBM4B (RNA binding motif protein 4B)
- HNRNPF (heterogeneous nuclear ribonucleoprotein F)
- EXOSC3 (exosome component 3)
- CLK2 (CDC like kinase 2)
- PPP2R2D (protein phosphatase 2 regulatory subunit Bdelta)
- EXOSC1 (exosome component 1)
- RBM7 (RNA binding motif protein 7)
- ZC3H18 (zinc finger CCCH-type containing 18)
- EXOSC8 (exosome component 8)
